Atg12-Atg5-Atg16 complex
Saccharomyces cerevisiae S288C, Gene Ontology annotations

A protein complex required for the expansion of the autophagosomal membrane. In budding yeast, this complex consists of Atg12p, Atg5p and Atg16p.

Identifier: GO:0034274
Parent terms: is a transferase complex; part of cytoplasm
Aspect: cellular component
Evidence codes: IBA biological aspect of ancestor; IDA direct assay; IPI physical interaction

Genes annotated directly (3):
- ATG12 (Atg12p): part of, IDA PMID:11897782; IBA
- ATG16 (Atg16p): part of, IPI with ATG5 PMID:10406794; IDA PMID:11897782
- ATG5 (Atg5p): part of, IDA PMID:11897782; IBA
